Gene set: mmu-miR-1970
Species: Mus musculus
Database: Enrichr library miRTarBase 2017
Set type: experimentally supported targets of a microRNA
Resource: http://mirtarbase.mbc.nctu.edu.tw/

Genes (16):
- Adpgk (ADP-dependent glucokinase)
- Col8a1 (collagen, type VIII, alpha 1)
- Ddhd2 (DDHD domain containing 2)
- Epha7 (Eph receptor A7)
- Gask1a (golgi associated kinase 1A)
- Ifi44 (interferon-induced protein 44)
- Insig2 (insulin induced gene 2)
- Man2a2 (mannosidase 2, alpha 2)
- Podn (podocan)
- Rcn3 (reticulocalbin 3, EF-hand calcium binding domain)
- Serpine1 (serine (or cysteine) peptidase inhibitor, clade E, member 1)
- Supt7l (SPT7-like, STAGA complex gamma subunit)
- Tacc1 (transforming, acidic coiled-coil containing protein 1)
- Tagap (T cell activation Rho GTPase activating protein)
- Vash1 (vasohibin 1)
- Zeb2 (zinc finger E-box binding homeobox 2)
